microRNA set: intracellular receptor signaling pathway (GO:0030522)
Species: Homo sapiens
Database: miEAA, GO Annotations indirect mature

microRNAs (317):
hsa-miR-548aj-5p, hsa-miR-4635, hsa-miR-515-3p, hsa-miR-106a-5p, hsa-miR-548g-5p, hsa-miR-33b-3p, hsa-miR-488-5p, hsa-miR-3622a-3p, hsa-miR-624-5p, hsa-miR-589-3p, hsa-miR-4438, hsa-miR-650, hsa-miR-147a, hsa-miR-4725-5p, hsa-miR-375-3p, hsa-miR-32-3p, hsa-miR-6739-5p, hsa-miR-192-3p, hsa-miR-1234-3p, hsa-miR-139-5p, hsa-miR-200a-3p, hsa-miR-548c-3p, hsa-miR-19a-3p, hsa-miR-3160-5p, hsa-miR-520h,
hsa-miR-335-5p, hsa-miR-6789-3p, hsa-miR-4768-5p, hsa-miR-20a-5p, hsa-miR-511-3p, hsa-miR-3133, hsa-miR-1185-1-3p, hsa-miR-377-3p, hsa-miR-4723-5p, hsa-miR-301a-3p, hsa-miR-7151-3p, hsa-miR-223-5p, hsa-let-7f-1-3p, hsa-miR-4441, hsa-miR-144-3p, hsa-miR-4725-3p, hsa-let-7f-2-3p, hsa-miR-1179, hsa-miR-6511a-5p, hsa-miR-500b-3p, hsa-miR-98-3p, hsa-miR-4314, hsa-miR-197-3p, hsa-miR-138-2-3p, hsa-miR-29b-3p,
hsa-miR-4775, hsa-miR-19b-3p, hsa-miR-4662a-3p, hsa-miR-4262, hsa-miR-548d-3p, hsa-miR-4643, hsa-miR-3916, hsa-miR-3167, hsa-miR-130b-3p, hsa-miR-124-5p, hsa-miR-361-5p, hsa-miR-1250-3p, hsa-miR-670-3p, hsa-miR-153-5p, hsa-miR-6786-3p, hsa-miR-621, hsa-miR-185-5p, hsa-miR-4524b-3p, hsa-miR-18a-5p, hsa-miR-4524a-3p, hsa-miR-1468-3p, hsa-miR-181b-5p, hsa-miR-204-3p, hsa-miR-20b-5p, hsa-miR-637,
hsa-miR-619-5p, hsa-miR-548aw, hsa-miR-6871-5p, hsa-miR-2054, hsa-miR-5193, hsa-miR-3148, hsa-miR-6762-3p, hsa-miR-6818-5p, hsa-miR-8068, hsa-miR-137-3p, hsa-miR-876-5p, hsa-miR-4641, hsa-miR-8086, hsa-miR-539-3p, hsa-miR-544a, hsa-miR-1277-5p, hsa-miR-548z, hsa-miR-8089, hsa-miR-205-3p, hsa-miR-297, hsa-miR-33a-5p, hsa-miR-190a-3p, hsa-miR-3622b-3p, hsa-miR-548n, hsa-miR-6731-5p,
hsa-miR-4453, hsa-miR-30c-2-3p, hsa-miR-942-5p, hsa-miR-527, hsa-miR-7155-5p, hsa-miR-5685, hsa-miR-4698, hsa-miR-758-3p, hsa-miR-653-5p, hsa-miR-192-5p, hsa-miR-4696, hsa-miR-381-3p, hsa-miR-487a-3p, hsa-miR-660-3p, hsa-miR-519b-3p, hsa-miR-519d-3p, hsa-miR-371b-3p, hsa-miR-548f-5p, hsa-miR-4665-5p, hsa-miR-4690-3p, hsa-miR-4684-5p, hsa-miR-21-3p, hsa-miR-106b-5p, hsa-miR-6740-3p, hsa-miR-552-3p,
hsa-miR-1290, hsa-miR-483-3p, hsa-let-7b-5p, hsa-miR-1910-3p, hsa-let-7b-3p, hsa-miR-6780b-5p, hsa-miR-518a-5p, hsa-miR-8052, hsa-miR-520g-3p, hsa-miR-300, hsa-miR-6859-5p, hsa-miR-6837-5p, hsa-miR-625-5p, hsa-miR-485-3p, hsa-miR-181c-5p, hsa-miR-125b-5p, hsa-miR-6733-5p, hsa-miR-340-5p, hsa-miR-6506-5p, hsa-let-7c-5p, hsa-miR-7848-3p, hsa-miR-3646, hsa-miR-2110, hsa-miR-223-3p, hsa-miR-4765,
hsa-miR-3199, hsa-miR-16-2-3p, hsa-miR-2113, hsa-miR-3612, hsa-miR-548x-5p, hsa-miR-4270, hsa-miR-323a-3p, hsa-miR-4536-5p, hsa-miR-429, hsa-miR-92a-3p, hsa-miR-4735-3p, hsa-miR-618, hsa-miR-8076, hsa-miR-5586-3p, hsa-miR-30c-1-3p, hsa-miR-6870-5p, hsa-miR-3611, hsa-miR-6878-5p, hsa-miR-548ac, hsa-miR-548bb-3p, hsa-miR-23a-3p, hsa-miR-873-5p, hsa-miR-6788-5p, hsa-miR-548s, hsa-miR-5010-3p,
hsa-miR-181a-5p, hsa-miR-127-5p, hsa-miR-410-5p, hsa-miR-4693-3p, hsa-miR-200b-3p, hsa-let-7a-3p, hsa-miR-21-5p, hsa-miR-4646-5p, hsa-miR-6871-3p, hsa-miR-31-5p, hsa-miR-4804-3p, hsa-miR-6507-5p, hsa-let-7e-5p, hsa-miR-4271, hsa-miR-1185-2-3p, hsa-miR-1236-5p, hsa-miR-6760-5p, hsa-miR-7113-5p, hsa-miR-4668-5p, hsa-miR-3666, hsa-miR-5581-3p, hsa-miR-181d-5p, hsa-miR-4667-5p, hsa-miR-205-5p, hsa-miR-4778-3p,
hsa-miR-5681a, hsa-miR-6754-5p, hsa-miR-526b-3p, hsa-miR-5011-5p, hsa-miR-3662, hsa-miR-2115-3p, hsa-miR-10a-5p, hsa-miR-218-5p, hsa-miR-7158-5p, hsa-miR-6870-3p, hsa-miR-4538, hsa-miR-651-3p, hsa-miR-195-3p, hsa-miR-186-5p, hsa-miR-3125, hsa-miR-3926, hsa-miR-603, hsa-miR-519e-3p, hsa-miR-449c-3p, hsa-miR-3613-5p, hsa-miR-320a-3p, hsa-miR-3153, hsa-miR-3667-3p, hsa-miR-433-3p, hsa-miR-129-5p,
hsa-miR-519a-3p, hsa-miR-520c-3p, hsa-miR-454-3p, hsa-miR-3924, hsa-miR-922, hsa-miR-374b-5p, hsa-miR-4668-3p, hsa-miR-7843-3p, hsa-miR-18b-5p, hsa-miR-4685-5p, hsa-miR-1178-3p, hsa-miR-125a-5p, hsa-miR-1246, hsa-miR-4295, hsa-miR-5698, hsa-miR-6833-3p, hsa-miR-8485, hsa-miR-4786-3p, hsa-miR-26b-5p, hsa-miR-374a-5p, hsa-miR-148a-3p, hsa-miR-130a-3p, hsa-miR-365a-5p, hsa-miR-6868-3p, hsa-miR-494-3p,
hsa-miR-660-5p, hsa-miR-877-3p, hsa-miR-491-5p, hsa-miR-101-3p, hsa-miR-451a, hsa-miR-675-3p, hsa-miR-6734-3p, hsa-miR-6809-3p, hsa-miR-4443, hsa-miR-622, hsa-let-7a-5p, hsa-miR-3149, hsa-miR-17-5p, hsa-miR-6875-3p, hsa-miR-5591-3p, hsa-miR-301b-3p, hsa-miR-6807-5p, hsa-miR-5197-3p, hsa-miR-92a-2-5p, hsa-miR-29b-1-5p, hsa-miR-6765-3p, hsa-miR-656-3p, hsa-miR-4789-3p, hsa-miR-10b-5p, hsa-miR-4700-5p,
hsa-miR-6867-5p, hsa-miR-337-3p, hsa-miR-7111-5p, hsa-miR-5580-3p, hsa-miR-155-5p, hsa-miR-2467-3p, hsa-miR-4516, hsa-miR-874-3p, hsa-miR-124-3p, hsa-miR-4644, hsa-miR-1181, hsa-miR-6872-3p, hsa-miR-6845-3p, hsa-miR-1288-5p, hsa-miR-93-5p, hsa-miR-466, hsa-miR-506-5p, hsa-miR-4307, hsa-miR-1275, hsa-miR-326, hsa-miR-5010-5p, hsa-miR-365b-5p, hsa-miR-1277-3p, hsa-miR-154-3p, hsa-miR-548h-3p,
hsa-miR-3171, hsa-miR-7109-3p, hsa-miR-4666a-3p, hsa-miR-8085, hsa-miR-330-5p, hsa-miR-4781-3p, hsa-miR-4525, hsa-miR-3192-5p, hsa-miR-4720-3p, hsa-miR-519c-3p, hsa-miR-7110-3p, hsa-miR-200c-3p, hsa-miR-34a-5p, hsa-miR-4750-3p, hsa-miR-504-5p, hsa-miR-567, hsa-miR-33b-5p
